patterned macular dystrophy 3
Caenorhabditis elegans, Alliance of Genome Resources disease annotations

A patterned macular dystrophy characterized by a 'dry desert land' pattern of the fundus, involving the posterior pole initially and progressing from the temporal fovea to the periphery of the retina developing in the fourth or fifth decade of life that has material basis in heterozygous mutation in the MAPKAPK3 gene on chromosome 3p21.

Identifier: DOID:0060865
Synonyms: MAPKAPK3-RELATED CONDITION; MARTINIQUE CRINKLED RETINAL PIGMENT EPITHELIOPATHY; MDPT3
Parent terms: is a patterned macular dystrophy
Evidence codes: IEA electronic annotation

Associated genes (1):
- mak-2 (MAP kinase-activated protein kinase mak-2): implicated via orthology, IEA based on MAPKAPK3 (Hsa)
